diaphragmatic hernia 3
Homo sapiens, GenCC gene-disease validity submissions

Identifier: MONDO:0012431

Genes (1):
- ZFPM2 (zinc finger protein, FOG family member 2): strong (autosomal dominant, Labcorp Genetics (formerly Invitae)) PMID:16103912 PMID:17309641; strong (autosomal dominant, PanelApp Australia) PMID:12223418 PMID:16103912; definitive (autosomal dominant, ClinGen) PMID:16103912 PMID:17568391
